Organism: Homo sapiens
Source: Probes & Drugs

Targets (5):
- HPGD (15-hydroxyprostaglandin dehydrogenase): biochemical pActivity 4.45
- KDM4E (lysine demethylase 4E): biochemical pActivity 4.65
- TSHR (thyroid stimulating hormone receptor): biochemical pActivity 4.8
- LMNA (lamin A/C): biochemical pActivity 5.4
- NPSR1 (neuropeptide S receptor 1): biochemical pActivity 4.7

Compound: WAY-389636
